Organism: Macaca mulatta
Source: Gene Ontology annotations
Aspect: biological process
Evidence codes: IEA electronic annotation

Genes annotated directly (1):
- SSNA1 (SS nuclear autoantigen 1): involved in, IEA

GO term: axon arborization
The process in which the terminal anatomical structures of an axon are generated and organized into branches of specialised projections, or boutons. An axon is the long process of a neuron that conducts nerve impulses, usually away from the cell body to the terminal branches.
Identifier: GO:0140060
Parent terms: is a axonogenesis; is a neuron projection arborization
